# Chronic Obstructive Airway Disease

Organism: Homo sapiens
Source: Enrichr library DisGeNET
Set type: genes associated with a disease
Resource: https://www.disgenet.org

Genes (668):
MARCHF8, A2M, AAA1, AAAS, ABCA1, ABCC1, ABHD2, ABTB3, ACE, ACKR5, ACTB, ADAM19, ADAM33, ADAM8, ADAMTS19, ADCY2, ADGRG6, ADIPOQ, ADIPOR1, ADIPOR2, ADM, ADORA2A, ADORA2B, ADRB2, AFAP1L2,
AGER, AHCY, AHR, AKAP12, AKAP5, ALB, ALDH2, ALK, AMFR, ANGPT2, ANXA11, ANXA5, APOA1, APOM, APP, AQP5, ARHGEF38, ARHGEF7, ARMC2, ASCC1, ATF4, ATM, ATP2A2, ATP2C2, ATP6V1D,
BAMBI, BCL2, BDNF, BICD1, BNC2, BNIP3, BRD4, BTBD9, C1orf185, C3AR1, C4A, C5AR1, CAMP, CAP1, CASP3, CAT, CAV1, CBS, CCL1, CCL11, CCL13, CCL18, CCL2, CCL20, CCL22,
CCL5, CCN2, CCND1, CCR2, CCR5, CCR6, CCR7, CCR8, CD14, CD163, CD177, CD1A, CD1C, CD207, CD28, CD33, CD40, CD46, CD5L, CD63, CD68, CD74, CD80, CD83, CD8A,
CDH13, CDKN1C, CDKN2A, CDRT15P1, CDX2, CDYL, CEL, CELSR1, CFAP100, CFAP221, CFAP97, CFC1, CFH, CFTR, CH25H, CHI3L1, CHIT1, CHRM2, CHRM3, CHRNA1, CHRNA3, CHRNA4, CHRNA5, CHRNA7, CHRNB4,
CHUK, CIB2, CKMT1B, CLCA1, CLEC7A, CNTN4, COL1A1, COL4A3, COMMD10, COPD, COPD13, COPD23, COX5A, COX8A, CPOX, CREBBP, CRP, CRYGC, CRYGEP, CS, CSF2, CSF3, CSMD1, CST3, CSTA,
CTAA1, CTH, CTLA4, CTSE, CTSS, CUL9, CXCL1, CXCL10, CXCL11, CXCL13, CXCL14, CXCL2, CXCL5, CXCL8, CXCR1, CXCR2, CXCR3, CXCR6, CYBA, CYBB, CYP1A1, CYP1A2, CYP2A6, CYP2E1, CYP3A5,
CYS1, DBH, DBP, DDIT3, DDX1, DEFA1, DEFB1, DEFB4A, DEFB4B, DIRC3, DIRC3-AS1, DLG2, DNAAF4, DNAH5, DNAH8, DNER, DOCK1, DPP6, DSP, DUOX1, DUOX2, DVL3, EBP, EDN1, EDNRA,
EDNRB, EEF1A2, EEFSEC, EGFR, EGLN2, EGR1, EHMT1, EIF1, ELANE, ELN, ENTPD1, EPAS1, EPHB2, EPHX1, EPO, ERBB3, ERCC1, ESAM, F2R, F2RL1, FABP5, FAM13A, FAM227B, FBLN1, FBLN5,
FBXO32, FEV, FGF10, FGF2, FGF7, FGL1, FN1, FOSL1, FOXA2, FOXO1, FOXO3, FOXP3, FSD1, FSD1L, FTO, GAB2, GABPA, GALC, GALNT13, GC, GCG, GCLC, GCLM, GDF15, GDNF,
GLP1R, GLRX, GNE, GPR65, GPRC5A, GSR, GSS, GSTCD, GSTK1, GSTM1, GSTM2, GSTO1, GSTO2, GSTP1, GYPA, GZMA, GZMB, H19, H2BC12L, HACD1, HAS2, HAUS8, HBE1, HCK, HDAC2,
HDAC3, HGF, HHIP, HIF1A, HLA-A, HLA-DPB1, HLA-F, HMGB1, HMOX1, HPGDS, HSBP1, HSD11B1, HSPA14, HSPA4, HSPD1, HTR2A, HTR4, HYKK, ICAM1, IFNA1, IFNA13, IFNB1, IFNG, IFNL2, IGHE,
IKBKE, IL10, IL10RA, IL12A, IL12B, IL13, IL13RA1, IL16, IL17A, IL17C, IL17D, IL17F, IL18, IL1A, IL1B, IL1RAP, IL1RN, IL2, IL21, IL22, IL23A, IL23R, IL27, IL32, IL33,
IL33R, IL4, IL6, IL6R, INTS12, IRAK1, IREB2, IRF3, ITGA5, ITGAL, ITGAM, ITGAV, ITGB2, ITGB5, KCNA3, KCNG4, KCNK1, KDR, KL, KLF2, KLKB1, KLRC4-KLRK1, KLRK1, KMT2A, KNG1,
KRAS, KRT5, LCN2, LEP, LEPR, LINC-ROR, LINC00598, LNPEP, LOC102724334, LOC102724560, LRP5, LTB, LTBP4, LTC4S, LYNX1, MAGI2, MAML3, MAP1B, MAPK1, MAPK14, MAPK9, MARCO, MARK2, MAVS, MBL2,
MBTPS1, MCAM, MDK, MFAP4, MIA, MIB1, MIF, MIP, MIR106A, MIR106B, MIR132, MIR146A, MIR15B, MIR181C, MIR192, MIR2054, MIR21, MIR218-2, MIR223, MIR29C, MIR503, MIRLET7C, MLXIP, MMP1, MMP12,
MMP13, MMP14, MMP2, MMP3, MMP9, MMRN1, MOK, MPO, MRC1, MSI1, MSR1, MSTN, MT-CO1, MT-CO2, MTCL1, MTCO2P12, MTHFD1, MTRR, MUC1, MUC19, MUC2, MUC4, MUC5AC, MUC5B, MUC6,
MYD88, MYDGF, MYLIP, MYO1D, MYO1E, NAT2, NCF1, NCF2, NCF4, NELL1, NFE2L2, NFKB1, NFKBIB, NIFK-AS1, NKX2-1, NLRX1, NOD2, NOL4L, NOS1, NOS2, NOS3, NPNT, NQO1, NR1I2, NR3C1,
NRG1, NRP1, NT5E, NTF3, OGG1, OMP, OR6F1, P2RX1, P2RX2, P2RX3, P2RX4, P2RX5, P2RX6, P2RX7, P2RY1, P2RY2, PARK7, PARP1, PARP9, PCDH15, PDE4A, PDE4D, PDE7A, PDGFRB, PDZD2,
PI3, PIGR, PIK3CA, PIK3CB, PIK3CD, PIK3CG, PITPNA, PKD2L1, PLA2G10, PLA2G1B, PLA2G2A, PLA2G2D, PLAU, PLAUR, PLB1, PLCE1, PLF, PLXNA4, PNPT1, POFUT1, POTEF, PPARA, PPARG, PPARGC1A, PPP1R2C,
PRF1, PRKCB, PRTN3, PSORS1C1, PTAFR, PTEN, PTGDS, PTGS1, PTGS2, PTPA, PTPN1, PTPN22, PTX3, PWAR1, RAB4B-EGLN2, RAPGEF3, RARB, REN, RIN3, RNASEH2A, RNF150, RNF5, RPS6KA5, RRM1, S100A4,
S100A8, S100A9, S1PR2, S1PR5, SARDH, SATB1, SCARB1, SCGB1A1, SCLT1, SDHB, SDS, SELL, SEMA6A, SERPINA1, SERPINA13P, SERPINA3, SERPINB6, SERPINE1, SERPINE2, SESN2, SETD7, SFTPA1, SFTPA2, SFTPB, SFTPC,
SFTPD, SGCD, SGF29, SGPL1, SIGLEC14, SIGLEC8, SIGLEC9, SIRT1, SIRT2, SIRT6, SLC11A1, SLC16A4, SLC1A5, SLC1A7, SLC26A4, SLC27A5, SLC2A4, SLC52A1, SLC52A2, SLC6A4, SLCO6A1, SLPI, SMAD2, SMAD3, SMAD4,
SMAD6, SMAD7, SMPD1, SMPD3, SNAI1, SNTG2, SOCS3, SOD1, SOD2, SOD3, SORBS1, SOX5, SOX6, SP3, SPAG16, SPHK1, SPINT1, SPP1, SRC, SRF, SRR, STAT1, STAT3, STAT4, STAT6,
SUMF1, SYCP2L, TAC1, TACR2, TAFA2, TAT, TBK1, TBX4, TCF4, TET2, TFAM, TFEB, TGFB1, TGFB2, TGFBR3, THSD4, TIMP1, TIMP2, TIPARP, TLR2, TLR3, TLR4, TLR9, TMEM254, TNF,
TNFRSF11B, TNFRSF1A, TNFRSF1B, TNFRSF4, TNNT2, TNS1, TOX2, TP53, TP53BP1, TPSG1, TREM1, TRIM63, TRPA1, TRPC6, TRPM8, TRPV1, TRPV4, TSHZ3, TSLP, TXN, UBR3, USP24, VCAN, VCP, VDR,
VEGFA, VIM, VIP, VIPR1, VTN, VWF, WAS, WDTC1, WIPF1, WNT4, WTAPP1, XDH, XRCC5, YBX1, YWHAZ, YY1AP1, ZGLP1, ZNF410
